# RELA (RELA proto-oncogene, NF-kB subunit) (part 2 of 15)

Organism: Homo sapiens
Source: GTRD 20.06
Method: at least one ChIP-seq meta-cluster of the factor in the promoter, -1000 to +100 bp from the transcription start site

Bound genes, continued:
AC104461.1, AC104463.1, AC104472.1, AC104506.1, AC104521.1, AC104532.2, AC104534.1, AC104564.2, AC104564.3, AC104564.4, AC104564.5, AC104623.1, AC104640.1, AC104653.2, AC104662.2, AC104664.1, AC104667.1, AC104695.3, AC104695.4, AC104758.2, AC104777.1, AC104961.1, AC104964.3, AC104982.2, AC104984.1,
AC104984.2, AC104984.3, AC104985.1, AC104996.1, AC105020.2, AC105020.5, AC105020.6, AC105094.2, AC105105.1, AC105105.3, AC105137.2, AC105150.1, AC105177.1, AC105180.1, AC105206.1, AC105219.2, AC105275.1, AC105275.2, AC105339.3, AC105345.1, AC105384.1, AC105390.1, AC105393.1, AC105415.1, AC105429.1,
AC105935.1, AC105935.2, AC106028.2, AC106028.3, AC106028.4, AC106037.3, AC106052.1, AC106712.1, AC106729.1, AC106730.1, AC106732.1, AC106739.1, AC106745.1, AC106754.1, AC106782.5, AC106789.1, AC106791.2, AC106795.2, AC106795.3, AC106795.5, AC106799.1, AC106820.3, AC106820.4, AC106821.1, AC106822.1,
AC106858.1, AC106870.1, AC106871.1, AC106874.1, AC106875.2, AC106886.3, AC106892.1, AC106900.1, AC107021.1, AC107068.1, AC107074.1, AC107079.1, AC107081.2, AC107241.1, AC107294.1, AC107294.3, AC107308.1, AC107373.2, AC107375.1, AC107882.1, AC107884.2, AC107905.1, AC107952.2, AC107958.3, AC107976.1,
AC108002.1, AC108037.1, AC108058.1, AC108066.1, AC108097.1, AC108099.1, AC108102.1, AC108134.2, AC108134.3, AC108136.1, AC108142.1, AC108449.1, AC108449.2, AC108449.3, AC108462.1, AC108463.2, AC108482.1, AC108488.1, AC108488.2, AC108516.1, AC108673.2, AC108673.3, AC108676.1, AC108681.1, AC108693.2,
AC108721.1, AC108727.1, AC108747.1, AC108751.4, AC108752.1, AC108863.2, AC108865.1, AC108865.2, AC108868.1, AC108868.2, AC109309.1, AC109322.1, AC109347.2, AC109439.2, AC109454.2, AC109460.1, AC109460.4, AC109462.1, AC109492.1, AC109597.2, AC109992.2, AC110011.1, AC110023.1, AC110048.2, AC110058.1,
AC110285.2, AC110285.4, AC110285.5, AC110285.6, AC110760.1, AC110767.1, AC110769.1, AC110769.2, AC110921.1, AC111149.2, AC111170.1, AC111170.2, AC111182.1, AC112176.1, AC112187.3, AC112211.1, AC112219.2, AC112220.2, AC112220.3, AC112236.2, AC112484.1, AC112484.3, AC112495.1, AC112503.2, AC112721.2,
AC112907.1, AC112907.3, AC113133.1, AC113139.1, AC113143.1, AC113146.1, AC113167.1, AC113189.1, AC113189.3, AC113192.3, AC113331.1, AC113347.4, AC113355.1, AC113382.2, AC113386.1, AC113391.1, AC113398.2, AC113418.1, AC113615.1, AC114271.1, AC114316.1, AC114321.1, AC114341.1, AC114401.1, AC114488.3,
AC114489.1, AC114501.3, AC114546.2, AC114550.2, AC114730.1, AC114730.2, AC114737.1, AC114737.2, AC114760.2, AC114763.2, AC114776.1, AC114781.2, AC114803.1, AC114812.2, AC114956.1, AC114956.3, AC114980.1, AC115102.1, AC115522.1, AC115618.1, AC115618.2, AC115622.1, AC116003.3, AC116021.1, AC116025.2,
AC116035.1, AC116036.2, AC116158.2, AC116337.3, AC116348.1, AC116351.2, AC116366.1, AC116616.1, AC116667.1, AC116913.1, AC117383.1, AC117386.1, AC117386.2, AC117394.2, AC117465.1, AC117473.1, AC117490.2, AC117834.1, AC118344.1, AC118553.1, AC118555.1, AC118658.1, AC118754.2, AC118755.1, AC118755.2,
AC119396.1, AC119403.1, AC119427.1, AC119677.1, AC120024.1, AC120042.3, AC120114.2, AC120498.2, AC120498.6, AC120498.8, AC120498.9, AC121154.1, AC121247.1, AC121320.1, AC121338.1, AC121338.2, AC121493.1, AC121757.1, AC121761.2, AC121764.1, AC121764.2, AC122108.2, AC122134.1, AC122136.1, AC122683.1,
AC122688.2, AC122694.1, AC122710.1, AC122710.2, AC122719.2, AC123595.1, AC123595.2, AC123768.2, AC123905.1, AC123912.1, AC123912.2, AC123912.4, AC124045.1, AC124066.1, AC124067.2, AC124067.4, AC124069.1, AC124276.1, AC124283.1, AC124283.3, AC124303.1, AC124861.1, AC124944.1, AC125421.1, AC125494.1,
AC125494.2, AC125494.3, AC125603.1, AC125603.3, AC125611.3, AC125613.1, AC125807.2, AC126118.1, AC126121.2, AC126175.2, AC126177.3, AC126178.1, AC126323.5, AC126407.1, AC126696.1, AC126755.3, AC126763.1, AC126773.3, AC126773.6, AC127002.2, AC127024.2, AC127024.4, AC127029.2, AC127459.1, AC127496.2,
AC127496.4, AC127496.5, AC127496.6, AC127521.1, AC127522.1, AC128685.1, AC128687.2, AC128709.1, AC128709.3, AC129492.2, AC129507.3, AC129510.1, AC129510.2, AC129807.1, AC130324.1, AC130324.2, AC130343.2, AC130371.1, AC130371.2, AC130404.1, AC130456.1, AC130456.4, AC130456.5, AC130650.2, AC130651.1,
AC131009.2, AC131212.1, AC131235.3, AC131254.2, AC131391.1, AC131649.1, AC131934.1, AC131956.2, AC131971.1, AC132219.1, AC132825.3, AC132872.1, AC132872.2, AC132872.3, AC132938.1, AC132938.2, AC133065.1, AC133106.1, AC133528.1, AC133539.1, AC133550.3, AC133552.5, AC133634.1, AC133794.1, AC133919.1,
AC133961.1, AC134043.2, AC134312.3, AC134312.4, AC134312.6, AC134349.1, AC134407.1, AC134508.1, AC134682.1, AC134772.1, AC135012.1, AC135012.2, AC135048.2, AC135048.3, AC135050.3, AC135050.4, AC135050.5, AC135166.1, AC135178.2, AC135178.4, AC135279.4, AC135371.1, AC135507.1, AC135782.2, AC135782.3,
AC135803.1, AC135895.1, AC136285.2, AC136424.2, AC136475.3, AC136475.4, AC136475.5, AC136475.7, AC136475.8, AC136475.9, AC136489.1, AC136628.4, AC137579.1, AC137590.1, AC137590.2, AC137630.2, AC137630.3, AC137735.1, AC137834.2, AC137894.1, AC137932.3, AC137936.1, AC138028.3, AC138028.4, AC138028.6,
AC138057.1, AC138123.1, AC138207.1, AC138207.4, AC138230.1, AC138393.3, AC138466.1, AC138466.3, AC138512.1, AC138811.1, AC138904.3, AC138932.5, AC138956.2, AC139149.1, AC139491.3, AC139493.2, AC139530.1, AC139718.2, AC139887.1, AC139887.3, AC141002.1, AC142472.1, AC144450.1, AC144831.1, AC144836.1,
AC145124.1, AC145207.1, AC145207.2, AC145207.7, AC145285.3, AC145285.6, AC145423.2, AC145423.3, AC147067.1, AC147651.3, AC148477.2, AC148477.4, AC209154.1, AC211433.2, AC211476.2, AC231533.1, AC233266.2, AC233280.1, AC233309.1, AC233701.1, AC233702.5, AC233976.1, AC233992.1, AC233992.3, AC234772.2,
AC239727.1, AC239799.1, AC239800.2, AC239802.1, AC239803.1, AC239804.1, AC241644.1, AC241644.2, AC241644.3, AC242426.2, AC242426.3, AC242988.1, AC243547.2, AC243571.2, AC243585.1, AC243585.2, AC243654.1, AC243773.1, AC243773.2, AC243829.1, AC243830.3, AC243960.1, AC243960.3, AC243965.2, AC243967.3,
AC244021.2, AC244034.2, AC244093.3, AC244250.1, AC244453.2, AC244502.3, AC244517.11, AC244517.12, AC244517.7, AC244517.9, AC245014.1, AC245014.3, AC245041.2, AC245052.1, AC245100.1, AC245100.6, AC245128.3, AC245140.1, AC245140.2, AC245164.1, AC245452.5, AC245519.1, AC245748.3, AC245884.1, AC245884.8,
AC246785.3, AC246787.2, AC253536.3, AC253576.2, AC254629.1, AC254633.1, ACAA1, ACAA2, ACACA, ACACB, ACAD10, ACAD11, ACAD8, ACAD9, ACADL, ACADM, ACADS, ACADSB, ACADVL, ACAN, ACAP1, ACAP2, ACAP3, ACAT1, ACAT2,
ACBD3, ACBD4, ACBD5, ACBD7, ACCS, ACD, ACE, ACE3P, ACER1, ACER2, ACER3, ACHE, ACIN1, ACKR1, ACKR2, ACKR3, ACKR4, ACKR5, ACLY, ACMSD, ACO1, ACO2, ACO2P1, ACOD1, ACOT1,
ACOT11, ACOT12, ACOT13, ACOT2, ACOT6, ACOT7, ACOT8, ACOT9, ACOX1, ACOX2, ACOX3, ACOXL, ACOXL-AS1, ACP1, ACP2, ACP3, ACP5, ACP6, ACP7, ACR, ACRBP, ACRV1, ACSBG1, ACSBG2, ACSF2,
ACSF3, ACSL1, ACSL3, ACSL4, ACSL5, ACSL6, ACSL6-AS1, ACSM1, ACSM3, ACSM4, ACSM5, ACSM6, ACSS1, ACSS2, ACSS3, ACTA1, ACTA2, ACTA2-AS1, ACTB, ACTBL2, ACTBP14, ACTC1, ACTE1P, ACTG1, ACTG1P12,
ACTG1P14, ACTG1P15, ACTG1P22, ACTG1P23, ACTG1P25, ACTG2, ACTL6A, ACTL6B, ACTL7B, ACTL8, ACTMAP, ACTN1, ACTN1-DT, ACTN2, ACTN3, ACTN4, ACTR10, ACTR1A, ACTR1B, ACTR2, ACTR3, ACTR3-AS1, ACTR3B, ACTR3BP2, ACTR3C,
ACTR5, ACTR6, ACTR6P1, ACTR8, ACTRT2, ACVR1, ACVR1B, ACVR1C, ACVR2A, ACVR2B, ACVR2B-AS1, ACVRL1, ACY1, ACY3, ACYP1, ACYP2, AD000671.3, AD001527.1, ADA, ADA2, ADAD1, ADAD2, ADAD2-AS1, ADAM10, ADAM11,
ADAM12, ADAM15, ADAM17, ADAM18, ADAM19, ADAM1B, ADAM20, ADAM21P1, ADAM22, ADAM23, ADAM24P, ADAM28, ADAM29, ADAM30, ADAM32, ADAM3A, ADAM5, ADAM6, ADAM8, ADAM9, ADAMDEC1, ADAMTS1, ADAMTS10, ADAMTS12, ADAMTS13,
ADAMTS14, ADAMTS15, ADAMTS16, ADAMTS16-AS1, ADAMTS17, ADAMTS18, ADAMTS19, ADAMTS20, ADAMTS3, ADAMTS4, ADAMTS5, ADAMTS6, ADAMTS7, ADAMTS7P1, ADAMTS7P3, ADAMTS7P4, ADAMTS8, ADAMTS9, ADAMTS9-AS1, ADAMTS9-AS2, ADAMTSL1, ADAMTSL2, ADAMTSL3, ADAMTSL4, ADAMTSL4-AS2,
ADAMTSL5, ADAP1, ADAP2, ADAR, ADARB1, ADARB2, ADARB2-AS1, ADAT1, ADAT2, ADAT3, ADCK1, ADCK2, ADCK5, ADCY1, ADCY10, ADCY10P1, ADCY2, ADCY3, ADCY4, ADCY5, ADCY6, ADCY6-DT, ADCY7, ADCY8, ADCY9,
ADCYAP1, ADCYAP1R1, ADD1, ADD2, ADD3, ADD3-AS1, ADGB, ADGRA1, ADGRA2, ADGRA3, ADGRB1, ADGRB2, ADGRB3, ADGRD1, ADGRD2, ADGRE1, ADGRE2, ADGRE3, ADGRE5, ADGRF1, ADGRF3, ADGRF4, ADGRF5, ADGRF5P1, ADGRG1,
ADGRG2, ADGRG3, ADGRG5, ADGRG6, ADGRG7, ADGRL1, ADGRL1-AS1, ADGRL2, ADGRL3, ADGRL4, ADGRV1, ADH1B, ADH1C, ADH4, ADH5, ADH5P2, ADH5P5, ADHFE1, ADI1, ADI1P3, ADIPOQ, ADIPOR1, ADIPOR2, ADIRF, ADISSP,
ADK, ADM, ADM2, ADM5, ADNP, ADNP-AS1, ADNP2, ADO, ADORA1, ADORA2A, ADORA2A-AS1, ADORA2B, ADORA3, ADPGK, ADPGK-AS1, ADPRH, ADPRHL1, ADPRM, ADPRS, ADRA1A, ADRA1B, ADRA1D, ADRA2A, ADRA2B, ADRA2C,
ADRB1, ADRB2, ADRM1, ADSL, ADSS1, ADSS2, ADTRP, AEBP1, AEBP2, AEN, AF015720.1, AF038458.2, AF064858.3, AF064860.1, AF064860.2, AF106564.1, AF107885.2, AF111167.1, AF111169.2, AF121898.1, AF124730.1, AF127577.1, AF127936.1, AF129075.1, AF129075.2,
AF129408.1, AF130359.1, AF131215.2, AF131215.5, AF131215.6, AF131216.4, AF181450.1, AF212831.1, AF213884.3, AF230666.1, AF230666.2, AF235103.1, AF240627.1, AF279873.3, AFAP1, AFAP1-AS1, AFAP1L1, AFAP1L2, AFDN, AFF1, AFF2, AFF3, AFF4, AFF4-DT, AFG1L,
AFG2A, AFG2B, AFG3L1P, AFG3L2, AFM, AFMID, AFP, AFTPH, AGA, AGAP1, AGAP1-IT1, AGAP12P, AGAP1P2, AGAP2, AGAP2-AS1, AGAP3, AGAP4, AGBL1, AGBL1-AS1, AGBL2, AGBL3, AGBL4-AS1, AGBL5, AGBL5-AS1, AGER,
AGFG1, AGFG2, AGGF1, AGGF1P6, AGGF1P7, AGGF1P8, AGGF1P9, AGK, AGK-DT, AGL, AGMAT, AGMO, AGO1, AGO2, AGO3, AGO4, AGPAT1, AGPAT2, AGPAT3, AGPAT4, AGPAT4-IT1, AGPAT5, AGPS, AGPS-DT, AGR2,
AGR3, AGRN, AGRP, AGT, AGTPBP1, AGTR1, AGTRAP, AGXT, AGXT2, AHCTF1, AHCY, AHCYL1, AHCYL2, AHCYP2, AHCYP4, AHCYP7, AHDC1, AHI1, AHI1-DT, AHNAK, AHNAK2, AHR, AHRR, AHSA1, AHSA2P,
AHSP, AICDA, AIDA, AIF1, AIF1L, AIFM1, AIFM2, AIG1, AIG1P1, AIM2, AIMP1, AIMP1P1, AIMP2, AIP, AIPL1, AIRE, AIRIM, AJ003147.1, AJ003147.2, AJ009632.1, AJ009632.2, AJ011931.1, AJ239322.1, AJ239322.2, AJ239328.1,
AJAP1, AJM1, AJUBA, AK1, AK2, AK2P1, AK3, AK4, AK5, AK6, AK6P1, AK7, AK8, AK9, AKAP1, AKAP1-DT, AKAP10, AKAP11, AKAP12, AKAP13, AKAP17A, AKAP19, AKAP2, AKAP3, AKAP5,
AKAP6, AKAP7, AKAP8, AKAP8L, AKAP8P1, AKAP9, AKIP1, AKIRIN1, AKIRIN1P1, AKIRIN2, AKNA, AKNAD1, AKR1A1, AKR1B1, AKR1B10, AKR1B15, AKR1B1P1, AKR1C1, AKR1C2, AKR1C3, AKR1C4, AKR1C7P, AKR1C8, AKR1D1, AKR1E2,
AKR7A2, AKR7A3, AKT1, AKT1S1, AKT2, AKT3, AKT3-IT1, AKTIP, AL008626.1, AL008635.1, AL008638.5, AL008718.2, AL008721.2, AL008723.1, AL008723.2, AL009181.1, AL020994.1, AL020996.1, AL020997.2, AL021026.1, AL021391.1, AL021408.1, AL021578.1, AL021707.1, AL021707.3,
AL021707.5, AL021878.2, AL022067.1, AL022157.1, AL022310.1, AL022311.1, AL022313.2, AL022313.4, AL022315.1, AL022318.1, AL022323.3, AL022323.4, AL022323.5, AL022328.1, AL022328.3, AL022334.2, AL022724.2, AL023693.1, AL023803.2, AL023803.3, AL023806.1, AL023806.2, AL023881.1, AL031056.1, AL031118.1,
AL031123.2, AL031186.1, AL031274.1, AL031275.1, AL031280.1, AL031386.1, AL031428.1, AL031429.2, AL031432.1, AL031432.3, AL031587.2, AL031587.3, AL031587.4, AL031593.1, AL031595.2, AL031595.3, AL031600.3, AL031651.1, AL031651.2, AL031663.3, AL031665.2, AL031666.3, AL031670.1, AL031674.1, AL031687.1,
AL031705.1, AL031709.1, AL031710.2, AL031716.1, AL031717.1, AL031733.2, AL031768.1, AL031773.1, AL031775.1, AL031775.2, AL031848.2, AL031963.1, AL031985.3, AL033381.1, AL033384.1, AL033504.1, AL033528.2, AL033539.1, AL034349.1, AL034374.1, AL034376.2, AL034397.2, AL034428.1, AL034546.1, AL034548.1,
AL034550.1, AL035045.1, AL035078.3, AL035250.2, AL035416.1, AL035420.3, AL035425.2, AL035425.4, AL035427.1, AL035541.1, AL035658.1, AL035701.1, AL049536.1, AL049539.1, AL049541.1, AL049541.2, AL049569.1, AL049594.1, AL049597.2, AL049612.1, AL049629.1, AL049648.1, AL049651.2, AL049747.1, AL049775.2,
AL049775.3, AL049780.1, AL049780.2, AL049794.2, AL049795.2, AL049796.1, AL049812.2, AL049833.2, AL049836.2, AL049838.1, AL049840.3, AL049840.4, AL049840.6, AL049870.3, AL050320.1, AL050327.1, AL050338.1, AL050343.2, AL050343.3, AL050402.1, AL050403.2, AL050404.1, AL078581.3, AL078581.4, AL078599.2,
AL078604.2, AL078612.1, AL078645.1, AL080276.2, AL096828.2, AL096828.3, AL096869.3, AL109610.1, AL109614.1, AL109659.1, AL109659.2, AL109741.3, AL109811.4, AL109837.2, AL109914.1, AL109945.1, AL109954.1, AL109954.2, AL109976.1, AL110115.1, AL110292.1, AL110504.1, AL117328.2, AL117332.1, AL117335.1,
AL117336.1, AL117348.1, AL117350.1, AL117378.2, AL117379.1, AL118505.1, AL118508.2, AL118522.1, AL118556.1, AL118558.3, AL121578.3, AL121583.1, AL121584.1, AL121612.1, AL121672.1, AL121672.3, AL121748.1, AL121757.2, AL121759.2, AL121761.1, AL121768.1, AL121772.2, AL121782.1, AL121790.2, AL121820.2,
AL121829.2, AL121839.2, AL121845.4, AL121852.1, AL121885.1, AL121890.2, AL121890.3, AL121890.4, AL121890.5, AL121892.1, AL121894.2, AL121906.1, AL121906.2, AL121917.2, AL121929.1, AL121944.1, AL121985.1, AL121987.1, AL121988.1, AL121989.1, AL121999.1, AL122008.1, AL122010.1, AL122017.1, AL122034.1,
AL122035.2, AL122125.1, AL132642.1, AL132655.1, AL132655.2, AL132655.3, AL132711.1, AL132712.1, AL132712.2, AL132801.1, AL132819.1, AL132857.1, AL132989.1, AL133163.2, AL133215.1, AL133230.1, AL133232.1, AL133240.1, AL133243.1, AL133243.3, AL133255.1, AL133260.2, AL133268.2, AL133268.3, AL133297.1,
AL133299.1, AL133304.2, AL133304.3, AL133330.1, AL133342.1, AL133343.1, AL133346.1, AL133353.1, AL133355.1, AL133372.2, AL133372.3, AL133387.1, AL133387.2, AL133396.2, AL133410.1, AL133445.2, AL133453.1, AL133467.2, AL133481.1, AL133492.1, AL133499.1, AL133520.1, AL133551.1, AL133553.1, AL135746.1,
AL135786.2, AL135787.1, AL135818.1, AL135818.2, AL135905.1, AL135908.1, AL135910.1, AL135924.2, AL135934.1, AL135999.3, AL136090.1, AL136115.1, AL136115.2, AL136131.2, AL136131.3, AL136141.1, AL136146.2, AL136164.4, AL136172.1, AL136181.1, AL136221.1, AL136234.1, AL136295.2, AL136295.6, AL136298.1,
AL136301.1, AL136304.1, AL136309.4, AL136322.1, AL136360.2, AL136361.1, AL136368.1, AL136376.1, AL136501.1, AL136964.1, AL136982.7, AL136985.1, AL136985.2, AL136987.1, AL137002.1, AL137009.1, AL137024.1, AL137026.1, AL137027.1, AL137060.3, AL137071.1, AL137076.1, AL137078.1, AL137078.2, AL137127.1,
AL137141.1, AL137224.1, AL137230.1, AL137244.1, AL137779.1, AL137796.1, AL137798.1, AL137802.2, AL137856.1, AL138478.1, AL138686.1, AL138690.1, AL138731.1, AL138749.1, AL138760.1, AL138762.1, AL138767.1, AL138767.2, AL138808.1, AL138812.1, AL138831.1, AL138831.2, AL138885.2, AL138895.1, AL138899.1,
AL138916.2, AL138918.1, AL138963.1, AL138963.4, AL138966.2, AL138995.1, AL139002.1, AL139021.1, AL139035.1, AL139099.1, AL139099.4, AL139118.1, AL139120.1, AL139123.1, AL139124.1, AL139130.1, AL139142.1, AL139161.1, AL139193.1, AL139241.1, AL139246.1, AL139246.4, AL139246.5, AL139280.1, AL139286.2,
AL139287.1, AL139288.1, AL139316.1, AL139327.2, AL139348.1, AL139349.1, AL139383.1, AL139384.2, AL139407.1, AL139412.1, AL139420.2, AL139424.1, AL139807.1, AL139824.1, AL157373.2, AL157378.1, AL157392.3, AL157392.4, AL157392.5, AL157400.3, AL157400.5, AL157413.1, AL157414.1, AL157414.2, AL157688.1,
AL157700.1, AL157709.1, AL157762.1, AL157786.1, AL157813.1, AL157834.1, AL157888.1, AL157904.1, AL157937.1, AL157938.2, AL157944.1, AL157955.1, AL158055.1, AL158071.4, AL158071.5, AL158147.1, AL158151.3, AL158151.4, AL158152.2, AL158163.1, AL158163.2, AL158207.2, AL158211.2, AL158211.3, AL158801.3,
AL158817.1, AL158832.1, AL158834.1, AL158835.2, AL158847.1, AL159972.1, AL160004.1, AL160006.1, AL160153.1, AL160271.2, AL160286.2, AL160286.3, AL160291.1, AL160313.1, AL160313.2, AL160396.1, AL160408.2, AL160408.3, AL160408.4, AL160411.1, AL161421.1, AL161431.1, AL161638.1, AL161638.2, AL161640.1,
AL161645.1, AL161668.1, AL161668.2, AL161668.4, AL161669.1, AL161669.3, AL161716.1, AL161725.2, AL161729.1, AL161729.2, AL161747.2, AL161756.1, AL161757.5, AL161772.1, AL161785.2, AL161785.3, AL161891.1, AL161909.2, AL161937.1, AL161938.1, AL162171.1, AL162231.2, AL162253.1, AL162258.2, AL162274.1,
AL162274.2, AL162311.3, AL162384.1, AL162386.2, AL162390.1, AL162391.1, AL162394.1, AL162399.1, AL162400.1, AL162412.1, AL162424.1, AL162431.1, AL162497.1, AL162591.2, AL162595.2, AL162632.3, AL162713.1, AL162724.1, AL162725.2, AL162726.1, AL162727.1, AL162742.1, AL163192.1, AL163953.1, AL352977.1,
AL352979.2, AL352984.1, AL353052.2, AL353150.1, AL353593.1, AL353597.1, AL353615.1, AL353622.2, AL353651.1, AL353651.2, AL353658.2, AL353708.1, AL353708.3, AL353732.1, AL353740.1, AL353743.2, AL353747.2, AL353771.1, AL353796.1, AL353801.1, AL353801.3, AL353803.2, AL353803.4, AL353803.5, AL353804.2,
AL354694.1, AL354707.1, AL354726.1, AL354794.1, AL354811.1, AL354813.1, AL354821.1, AL354824.1, AL354836.1, AL354861.2, AL354861.3, AL354892.1, AL354892.2, AL354919.1, AL354919.2, AL354950.1, AL354950.2, AL354956.1, AL354984.1, AL355001.2, AL355075.3, AL355076.2, AL355097.1, AL355102.5, AL355112.1,
AL355297.2, AL355297.3, AL355303.1, AL355306.2, AL355310.1, AL355314.1, AL355336.1, AL355472.2, AL355482.1, AL355483.1, AL355483.2, AL355483.3, AL355490.2, AL355497.2, AL355581.1, AL355596.1, AL355607.1, AL355803.1, AL355810.1, AL355816.1, AL355816.2, AL355974.2, AL355994.3, AL356017.1, AL356019.1,
AL356019.2, AL356055.1, AL356130.2, AL356218.1, AL356277.2, AL356289.1, AL356299.2, AL356309.2, AL356310.1, AL356311.1, AL356361.2, AL356387.1, AL356414.1, AL356441.1, AL356481.3, AL356488.2, AL356489.1, AL356580.1, AL356608.1, AL356652.1, AL356740.2, AL356740.3, AL356752.1, AL356753.1, AL356859.1,
AL356961.1, AL357033.1, AL357033.3, AL357052.1, AL357054.3, AL357054.4, AL357078.1, AL357078.2, AL357127.1, AL357140.2, AL357314.1, AL357518.1, AL357552.2, AL357558.1, AL357568.2, AL357673.2, AL357793.1, AL357793.2, AL357833.1, AL357936.1, AL358072.1, AL358115.1, AL358176.4, AL358393.1, AL358472.3,
AL358472.4, AL358473.1, AL358613.2, AL358779.1, AL358781.1, AL358790.1, AL358933.1, AL358937.1, AL359081.1, AL359091.4, AL359182.1, AL359232.1, AL359233.1, AL359237.1, AL359258.2, AL359378.1, AL359397.1, AL359458.1, AL359502.1, AL359532.1, AL359551.1, AL359555.1, AL359636.1, AL359636.2, AL359643.2,
AL359693.1, AL359694.2, AL359697.1, AL359710.1, AL359711.2, AL359715.1, AL359752.1, AL359764.1, AL359851.1, AL359878.1, AL359880.1, AL359915.1, AL359921.2, AL359979.1, AL360012.1, AL360013.2, AL360089.1, AL360091.1, AL360093.1, AL360157.1, AL360169.1, AL360169.2, AL360181.2, AL360182.2, AL360219.1,
AL360267.1, AL360268.1, AL360268.2, AL360270.3, AL365181.1, AL365181.3, AL365205.4, AL365255.1, AL365258.1, AL365273.1, AL365295.1, AL365318.1, AL365330.1, AL365356.4, AL365436.2, AL389885.1, AL389889.1, AL390037.1, AL390066.1, AL390195.1, AL390195.2, AL390243.1, AL390254.1, AL390294.1, AL390719.2,
AL390760.1, AL390778.1, AL390816.1, AL390816.2, AL390856.1, AL390860.1, AL390866.1, AL390961.2, AL391069.1, AL391069.3, AL391095.3, AL391119.1, AL391261.2, AL391335.1, AL391336.1, AL391421.1, AL391422.2, AL391422.3, AL391497.1, AL391704.1, AL391704.2, AL391834.1, AL391863.2, AL391869.1, AL391988.1,
AL392046.1, AL392089.1, AL392172.1, AL442067.1, AL442071.1, AL442125.1, AL442125.2, AL442128.2, AL442638.1, AL445123.1, AL445190.1, AL445218.1, AL445228.1, AL445237.1, AL445248.1, AL445288.1, AL445309.1, AL445430.2, AL445471.2, AL445490.1, AL445493.2, AL445645.1, AL445647.1, AL445685.1, AL449266.1,
AL449423.1, AL449983.1, AL450003.1, AL450263.1, AL450267.1, AL450270.1, AL450306.1, AL450322.1, AL450327.1, AL450344.1, AL450344.2, AL450344.3, AL450345.1, AL450468.1, AL450468.2, AL450469.1, AL450990.1, AL450992.1, AL451007.2, AL451042.1, AL451047.1, AL451049.1, AL451069.2, AL451081.1, AL451085.1,
AL451127.1, AL451137.2, AL451164.1, AL499627.1, AL512288.1, AL512310.9, AL512347.1, AL512380.1, AL512380.2, AL512408.1, AL512444.1, AL512488.1, AL512506.1, AL512598.1, AL512604.3, AL512625.2, AL512652.1, AL512662.1, AL512770.1, AL512785.1, AL512791.1, AL513122.2, AL513164.1, AL513165.1, AL513190.1,
AL513211.1, AL513285.1, AL513314.1, AL513314.2, AL513320.1, AL513321.2, AL513323.1, AL513324.1, AL513327.1, AL513327.3, AL513412.1, AL513523.3, AL513523.4, AL513542.1, AL583722.1, AL583722.2, AL583722.3, AL583803.1, AL583804.1, AL583810.1, AL583810.2, AL583810.3, AL583839.1, AL589642.2, AL589684.1,
AL589739.1, AL589765.4, AL589765.6, AL589765.7, AL589843.1, AL589863.1, AL589935.1, AL589990.1, AL590068.1, AL590133.1, AL590227.1, AL590235.1, AL590302.1, AL590408.1, AL590438.1, AL590490.1, AL590644.1, AL590666.1, AL590666.3, AL590705.1, AL590714.1, AL590723.1, AL590787.1, AL590822.1, AL590867.1,
AL591222.1, AL591503.1, AL591504.1, AL591623.1, AL591643.1, AL591684.1, AL591686.1, AL591719.2, AL591721.1, AL591742.2, AL591845.1, AL591895.1, AL592071.1, AL592114.3, AL592146.1, AL592148.3, AL592161.1, AL592164.1, AL592166.1, AL592211.1, AL592295.4, AL592301.1, AL592309.2, AL592424.1, AL592430.1,
AL592430.2, AL592431.2, AL592435.2, AL592464.1, AL592464.2, AL592494.1, AL592494.2, AL596087.3, AL596094.1, AL596202.1, AL596244.1, AL596325.2, AL596442.2, AL603756.1, AL603832.1, AL603839.2, AL603840.1, AL604028.1, AL606468.1, AL606491.1, AL606519.1, AL606534.2, AL606760.2, AL606834.2, AL606970.2,
AL627171.1, AL627443.1, AL645465.1, AL645608.1, AL645608.2, AL645608.4, AL645608.5, AL645608.7, AL645608.8, AL645924.1, AL645939.4, AL645941.1, AL645941.3, AL662791.1, AL662797.1, AL662844.4, AL662884.1, AL663074.1, AL669970.1, AL669970.2, AL670729.2, AL671710.1, AL672277.1, AL683807.2, AL683887.1,
AL691403.2, AL691420.1, AL691432.2, AL691482.3, AL691515.1, AL691515.2, AL713866.1, AL713965.1, AL731555.1, AL731563.2, AL731563.3, AL731566.3, AL731568.1, AL731575.1, AL731577.1, AL731577.2, AL732292.2, AL732314.6, AL732323.1, AL732437.1, AL807761.3, AL844908.1, AL844908.2, AL928596.1, AL928654.2,
AL928921.1, ALAD, ALAS1, ALAS2, ALB, ALCAM, ALDH16A1, ALDH18A1, ALDH1A1, ALDH1A2, ALDH1A3, ALDH1A3-AS1, ALDH1B1, ALDH1L1, ALDH1L1-AS1, ALDH1L1-AS2, ALDH1L2, ALDH2, ALDH3A1, ALDH3A2, ALDH3B1, ALDH3B2, ALDH4A1, ALDH5A1, ALDH6A1,
ALDH7A1, ALDH7A1P1, ALDH7A1P2, ALDH9A1, ALDOA, ALDOC, ALG1, ALG10, ALG10B, ALG11, ALG12, ALG13, ALG14, ALG1L10P, ALG1L1P, ALG1L2, ALG1L5P, ALG1L9P, ALG2, ALG3, ALG3P1, ALG5, ALG6, ALG8, ALG9,
ALK, ALKAL1, ALKAL2, ALKBH1, ALKBH2, ALKBH3, ALKBH3-AS1, ALKBH4, ALKBH5, ALKBH6, ALKBH7, ALKBH8, ALLC, ALMS1, ALMS1P1, ALOX12, ALOX12B, ALOX12P2, ALOX15, ALOX15B, ALOX15P2, ALOX5, ALOX5AP, ALOXE3, ALPG,
ALPK1, ALPK2, ALPK3, ALPL, ALS2, ALS2CL, ALX1, ALX3, ALX4, ALYREF, AMACR, AMANZI, AMBP, AMBRA1, AMD1, AMDHD1, AMDHD2, AMER1, AMER3, AMFR, AMIGO1, AMIGO2, AMIGO3, AMMECR1, AMMECR1L,
AMN, AMN1, AMN1-AS1, AMOT, AMOTL1, AMOTL2, AMPD1, AMPD2, AMPD3, AMPH, AMT, AMTN, AMY2B, AMZ1, AMZ2, AMZ2P1, ANAPC1, ANAPC10, ANAPC11, ANAPC13, ANAPC15, ANAPC16, ANAPC2, ANAPC4, ANAPC5,
ANAPC7, ANG, ANGEL1, ANGEL2, ANGPT1, ANGPT2, ANGPT4, ANGPTL1, ANGPTL2, ANGPTL3, ANGPTL4, ANGPTL5, ANGPTL6, ANGPTL7, ANGPTL8, ANK1, ANK2, ANK2-AS1, ANK3, ANKAR, ANKDD1A, ANKDD1B, ANKEF1, ANKFN1, ANKFY1,
ANKH, ANKHD1, ANKHD1-DT, ANKHD1-EIF4EBP3, ANKIB1, ANKK1, ANKLE1, ANKLE2, ANKMY1, ANKMY2, ANKRA2, ANKRD1, ANKRD10, ANKRD11, ANKRD11-AS2, ANKRD11-AS3, ANKRD11-DT, ANKRD12, ANKRD13A, ANKRD13B, ANKRD13C, ANKRD13C-DT, ANKRD13D, ANKRD16, ANKRD17,
ANKRD17-DT, ANKRD18B, ANKRD18FP, ANKRD19P, ANKRD2, ANKRD20A11P, ANKRD20A5P, ANKRD20A8P, ANKRD22, ANKRD23, ANKRD24, ANKRD26, ANKRD26P4, ANKRD27, ANKRD28, ANKRD29, ANKRD30A, ANKRD31, ANKRD33, ANKRD33B, ANKRD33BP1, ANKRD34A, ANKRD34B, ANKRD34C-AS1, ANKRD35,
ANKRD36, ANKRD36B, ANKRD36BP1, ANKRD36BP2, ANKRD36C, ANKRD37, ANKRD39, ANKRD40, ANKRD40CL, ANKRD42, ANKRD42-DT, ANKRD44, ANKRD44-AS1, ANKRD44-IT1, ANKRD46, ANKRD49, ANKRD49P2, ANKRD50, ANKRD52, ANKRD53, ANKRD54, ANKRD55, ANKRD55-AS1, ANKRD6, ANKRD60,
ANKRD61, ANKRD62, ANKRD62P1, ANKRD63, ANKRD65, ANKRD7, ANKRD9, ANKS1A, ANKS1B, ANKS3, ANKS4B, ANKS6, ANKUB1, ANKZF1, ANLN, ANO1, ANO10, ANO2, ANO3, ANO4, ANO6, ANO7, ANO8, ANO9, ANP32A,
ANP32AP1, ANP32B, ANP32D, ANP32E, ANPEP, ANTKMT, ANTXR1, ANTXR2, ANTXRL, ANXA1, ANXA11, ANXA13, ANXA2, ANXA2R, ANXA2R-AS1, ANXA3, ANXA4, ANXA5, ANXA6, ANXA7, ANXA8, ANXA8L1, ANXA9, AOAH, AOAH-IT1,
AOC1, AOC3, AOC4P, AOPEP, AOX1, AOX2P, AP000233.2, AP000255.1, AP000265.1, AP000282.1, AP000317.1, AP000345.2, AP000347.2, AP000350.5, AP000350.6, AP000355.1, AP000424.2, AP000426.1, AP000432.1, AP000439.3, AP000477.1, AP000477.2, AP000487.2, AP000547.3, AP000553.2,
AP000553.3, AP000593.3, AP000640.1, AP000654.1, AP000688.3, AP000692.2, AP000697.1, AP000721.2, AP000722.1, AP000753.1, AP000755.1, AP000757.2, AP000769.2, AP000777.1, AP000781.1, AP000785.1, AP000786.1, AP000808.1, AP000821.1, AP000842.1, AP000855.1, AP000857.2, AP000864.1, AP000879.1, AP000879.2,
AP000892.1, AP000893.2, AP000894.4, AP000911.1, AP000915.1, AP000915.2, AP000936.1, AP000942.2, AP000943.1, AP000944.1, AP000959.1, AP000962.1, AP001007.3, AP001020.3, AP001029.1, AP001046.1, AP001062.2, AP001062.3, AP001063.1, AP001085.1, AP001094.2, AP001107.3, AP001107.5, AP001107.6, AP001109.1,
AP001117.1, AP001120.1, AP001157.1, AP001160.2, AP001160.3, AP001172.1, AP001172.2, AP001178.1, AP001178.3, AP001180.2, AP001180.4, AP001189.3, AP001189.4, AP001189.5, AP001198.2, AP001208.1, AP001266.1, AP001266.2, AP001267.1, AP001267.2, AP001267.4, AP001269.4, AP001271.1, AP001330.1, AP001330.4,
AP001341.1, AP001363.1, AP001363.2, AP001412.1, AP001429.1, AP001432.1, AP001434.1, AP001437.1, AP001442.1, AP001453.1, AP001453.2, AP001458.1, AP001469.1, AP001469.2, AP001469.3, AP001476.2, AP001486.2, AP001496.2, AP001596.1, AP001610.3, AP001619.1, AP001625.1, AP001625.2, AP001628.1, AP001628.2,
AP001631.1, AP001775.2, AP001893.3, AP001922.2, AP001922.6, AP001970.1, AP001972.2, AP001972.4, AP001978.1, AP002008.1, AP002336.1, AP002336.2, AP002340.1, AP002358.1, AP002360.3, AP002383.2, AP002433.1, AP002439.1, AP002478.2, AP002505.1, AP002761.2, AP002761.4, AP002770.1, AP002802.1, AP002807.1
